# FLVCR1

Organism: Homo sapiens
Source: miEAA, NPInter mature

microRNAs (28):
hsa-miR-30b-3p hsa-miR-302a-3p hsa-miR-30a-3p hsa-miR-133a-3p hsa-miR-125b-2-3p hsa-miR-135a-5p hsa-miR-1262 hsa-miR-551b-3p hsa-miR-590-3p hsa-miR-128-3p hsa-miR-664a-3p hsa-miR-133b hsa-miR-4287 hsa-miR-342-3p hsa-miR-135b-3p hsa-miR-603 hsa-miR-16-2-3p hsa-miR-338-3p hsa-miR-30c-1-3p hsa-miR-30e-3p hsa-miR-195-3p hsa-miR-4318 hsa-miR-448 hsa-miR-30d-3p hsa-miR-934
hsa-miR-556-3p hsa-miR-425-3p hsa-miR-302f
